Organism: Homo sapiens
Source: miEAA, miRWalk GO mature

microRNAs (15):
- hsa-let-7b-5p
- hsa-miR-34a-5p
- hsa-miR-21-5p
- hsa-miR-30a-3p
- hsa-miR-877-3p
- hsa-miR-98-5p
- hsa-miR-186-5p
- hsa-miR-183-5p
- hsa-miR-26b-5p
- hsa-miR-1180-3p
- hsa-miR-155-5p
- hsa-miR-218-5p
- hsa-miR-124-3p
- hsa-miR-615-3p
- hsa-let-7f-5p

microRNA set: GO0000347 tho complex
